regulation of cardiac muscle cell proliferation
Homo sapiens, Harmonizome dataset GO Biological Process Annotations 2023

Any process that modulates the frequency, rate or extent of cardiac muscle cell proliferation. (Gene Ontology, GO_0060043)

Link: http://amigo.geneontology.org/amigo/term/GO_0060043
Set type: biological process
Association: gene-biological process associations from curated gene annotations
Measurement: association by literature curation

Genes (21):
ERBB4 TP73 NOG ZFPM2 NOTCH1 TBX20 TGFBR3 FGFR2 FGF2 TBX5 TBX2 GLI1 RBPJ VGLL4 POLR2D BMP10 PIM1 BMPR1A RUNX1 TGFBR1 MEF2C
